Organism: Homo sapiens
Source: DSigDB
Evidence: PubChem bioassay activity

Targets (6):
- RGS4 (regulator of G protein signaling 4)
- ABCB1 (ATP binding cassette subfamily B member 1)
- RGS8 (regulator of G protein signaling 8)
- CFTR (CF transmembrane conductance regulator)
- RGS7 (regulator of G protein signaling 7)
- GNAO1 (G protein subunit alpha o1)

Compound: thalidomide
